Organism: Homo sapiens
Source: CellMarker 2.0
Tissue: Blood
Condition: Esophageal Squamous Cell Carcinoma

Marker genes (1):
- TPSAB1 (tryptase alpha/beta 1): experiment (PMID 34921160)

Cell type: Mast cell, Blood, Esophageal Squamous Cell Carcinoma
Cell Ontology: CL:0000097
Papers: Integrated single-cell transcriptome analysis reveals heterogeneity of esophageal squamous cell carcinoma microenvironment. Nature communications 2021 (PMID 34921160)
